microRNA set: DAB2IP
Species: Homo sapiens
Database: miEAA, miRTarBase mature

microRNAs (42):
hsa-let-7b-5p, hsa-miR-1229-5p, hsa-miR-1293, hsa-miR-18a-3p, hsa-miR-197-5p, hsa-miR-3132, hsa-miR-3144-5p, hsa-miR-3191-3p, hsa-miR-3194-3p, hsa-miR-32-5p, hsa-miR-326, hsa-miR-330-5p, hsa-miR-338-3p, hsa-miR-363-5p, hsa-miR-3907, hsa-miR-4257, hsa-miR-4483, hsa-miR-4651, hsa-miR-4652-5p, hsa-miR-4667-5p, hsa-miR-4700-5p, hsa-miR-5691, hsa-miR-608, hsa-miR-637, hsa-miR-6732-5p,
hsa-miR-6745, hsa-miR-6748-5p, hsa-miR-6752-5p, hsa-miR-6756-5p, hsa-miR-6766-5p, hsa-miR-6769a-5p, hsa-miR-6769b-5p, hsa-miR-6805-3p, hsa-miR-6810-5p, hsa-miR-6842-5p, hsa-miR-6847-5p, hsa-miR-7110-5p, hsa-miR-7155-5p, hsa-miR-8065, hsa-miR-8089, hsa-miR-92a-3p, hsa-miR-92b-3p
